Organism: Mus musculus
Source: miEAA, miRTarBase mature

microRNAs (11):
- mmu-miR-3085-3p
- mmu-miR-129-1-3p
- mmu-miR-122-5p
- mmu-miR-1896
- mmu-miR-335-3p
- mmu-miR-3087-3p
- mmu-miR-129-2-3p
- mmu-miR-3470a
- mmu-miR-3110-5p
- mmu-miR-3064-5p
- mmu-miR-5125

microRNA set: Csf3r
